# ZNF423 (zinc finger protein 423)

Organism: Homo sapiens
Source: ChEA3 tissue library, fibroblast
Content: genes co-expressed with the factor in samples of this tissue

Co-expressed genes (300):
FXYD6, VRTN, AIF1L, MYCN, CGNL1, SALL4, SALL2, NKAIN1, VANGL2, LIN28B, CECR2, CAMKV, CCDC88C, PHF21B, ESRP1, PLCH1, HSD11B2, TRIM71, RCC2, CRABP1, LIN28A, PTPRD, KDF1, CRIPTO, SEPHS1,
WSCD1, PHC1, FGFR2, PHC1P1, PROM1, CHD7, NECTIN1, ADD2, TUBB2B, CXADR, IGF2BP1, FNBP1L, GABRB3, SYT6, SLC7A3, CRIP3, KCNQ2, USP44, F11R, CBX2, MAP7, JARID2, SORL1, PCDH1, N4BP3,
LRRN1, TRIM24, JPH1, COBL, SBK1, RCOR2, GRIK5, L1TD1, DENND1C, KIF21B, IL17RD, SEMA6A, TET1, NLGN4X, MAL2, CD24, SORBS1, DUSP16, HCN4, TMEM151B, LINGO1, GRID2, TTC9, GLDC, ALPL,
ACVR2B, RBPMS2, FAM169A, ZFP42, GALNT17, CLDN6, ADGRL1, IGSF21, POU2F1, ARID3B, SINHCAF, IGSF9B, AFDN, SNRPN, FGFBP3, TC2N, BEND4, PREX2, BCL9, EPHX3, NR6A1, TDRP, CACNA2D2, C13orf42, KDM1A,
SPTBN2, MEX3A, STRBP, RIMS4, FZD3, CACNA1B, PTPRZ1, IQGAP2, LCK, P2RY1, CALB1, RAB25, TENT5B, IGDCC3, CNMD, ZNF532, NELL2, EPHA1, UNC13A, AP1M2, WNK3, PIM2, TMEM125, PRKCQ, FOXO1,
NKX1-2, KDM6A, TNFRSF8, ZIC2, CACNG5, CCND2, PROKR1, PLA2G3, KCNK5, PDZD4, FABP6, SOX13, WNK2, HOOK1, UNC5D, VWDE, SEMA4D, EPCAM, CBLC, SPINT1, AASS, RNF44, PRSS45P, HTR7, STK26,
GPRIN2, SMARCC1, SCG3, TUNAR, TERF1, GRIP1, ADGRV1, KDR, ENTREP1, UGT3A2, KLKB1, VASH2, FHIP1A, CHST4, JADE1, PRDM14, PLEKHG4B, MBTD1, CELSR3, ADGRL2, CPXM1, FHDC1, XKR7, CDH3, RIMS3,
FREM2, PNMA3, LRBA, DGKK, ZDHHC22, LRIG1, ZSCAN10, IGLON5, NMRK2, USP9X, ZIC5, PALD1, ZNF462, DPYSL3, JMJD1C, HMGB3, RBM47, DSC2, FAM131B, JPH3, YBX2, TCF15, SEPTIN3, INPP5F, DAPK1,
CACHD1, DNMT3B, DSG2, GRK3, SMPDL3B, EP300, CUX2, ZMYM3, ZIC3, HAS3, NOTCH1, KLHL4, ADCY2, CLDN7, MDN1, CDH1, ARFGEF3, HLA-DPB2, LARGE2, TNFSF11, PRSS8, ACTN3, RP5-862P8.2, SFRP2, ANOS1,
TEAD2, POLR3G, NUDT10, EPB41, CARD11, FRAS1, LSR, OLFM1, SMO, LRRC61, LPCAT1, CDK18, EPB41L4B, PDE7A, LRATD2, KLHL23, ADRA2B, AK4, LHFPL4, GPC4, FRAT2, BEND3, BNIP3P9, PROKR2, CGN,
PPM1H, HSD17B4, IGSF3, KLHDC7A, CYP2S1, NLN, CRYBG2, GABRQ, PRKX, NASP, RESF1, APELA, MARCKSL1, NBEAL2, ADAM22, ST6GAL1, ALMS1, CRMP1, NSD1, COL26A1, TOX3, EIF4EBP2, GDPD2, MEGF10, RP11-255H23.2,
SYT2, PHLPP1, SLC16A1, GRB7, ADGRG5, TAFA4, SLC16A9, PPP1R16B, HIC2, GCNT2, TSTD1, RYR2, MARK1, CDS1, RASL11B, PALM3, KIF26A, CYYR1, CACNG7, PSIP1, CNTNAP2, PODXL, TAF4B, PCDHA11, LRRC8B
